Kinase: CAMKV (CaM kinase like vesicle associated)
Organism: Homo sapiens
Source: KEA3, prePPI library
Content: binding partners predicted by PrePPI

Interacting proteins (281):
AAK1, ABL2, ACVR1B, ACVR1C, ACVR2B, ADCK1, AGAP1, AKT1, ALK, ANKK1, ANKRD24, ANKRD34A, ANKRD37, ANKRD65, APP, ARMC1, ASB10, ASB12, AURKA, AURKB, AURKC, BMPR2, BMX, BRSK1, BRSK2,
BTRC, CALML3, CAMK1, CAMK1G, CAMK2A, CAMK2B, CAMK2D, CAMKK1, CAMKK2, CAMKV, CASK, CASKIN1, CCNA2, CCNB1, CCND1, CCND2, CCND3, CCNE1, CCNF, CCNP, CCNQ, CCNT1, CCNY, CCNYL1, CDC42BPA,
CDK1, CDK13, CDK14, CDK16, CDK2, CDK4, CDK5, CDK5R1, CDK5R2, CDK6, CDK9, CDKL2, CDKL4, CDKL5, CHEK1, CHUK, CIT, CNPPD1, CNTD1, COPS5, COQ8A, CSNK1E, CSNK1G1, CSNK1G3, CSNK2A1,
CSNK2A2, CSNK2A3, DAPK1, DAPK2, DAPK3, DCLK1, DCLK2, DCLK3, DGUOK, DNAAF2, DNAI2, DYRK1A, DYRK1B, DYRK3, EGFR, EP300, EPHA1, EPHA10, EPHA6, EPHA8, ERBB3, ERN2, FGFR1, FGFR2, GNAO1,
GNAS, GNAT1, GRB2, GRK1, GRK2, GRK5, GSK3A, GSK3B, GUCY2F, HAX1, HIPK3, HIPK4, HSP90AA1, HSP90AB1, IGF1R, ILK, INSR, IRAK4, JAK2, KALRN, KIT, KSR1, LATS1, LATS2, LCK,
LIMK1, LMTK1, LMTK3, LYN, MAP2K7, MAP3K10, MAP3K11, MAP3K14, MAP3K19, MAP3K2, MAP3K21, MAP3K3, MAP3K4, MAP3K5, MAP4K1, MAPK1, MAPK10, MAPK11, MAPK12, MAPK15, MAPK3, MAPK4, MAPK8IP3, MAPKAPK2, MAPKAPK5,
MARK2, MARK4, MAST1, MAST2, MAST3, MAST4, MATK, MKNK1, MKNK2, MOS, MUSK, MYL10, MYLK, MYLK2, MYLK3, MYO3B, NEK10, NEK3, NEK4, NEK5, NEK6, NEK8, NEK9, NIM1K, NOTCH1,
NPAS4, NPR1, NTRK1, NUFIP1, NWD2, PAK1, PAK2, PAK3, PAK4, PAK5, PAK6, PDGFRB, PDPK1, PDPK2P, PDZD4, PHKG1, PHKG2, PIK3R4, PIM3, PKDCC, PKMYT1, PKN1, PKN3, PLEKHA7, PLK1,
PLK3, PLK5, PLS3, PNCK, POC1A, PPP1R27, PRKAA1, PRKAA2, PRKACA, PRKACB, PRKAR1B, PRKAR2A, PRKAR2B, PRKCA, PRKCB, PRKCD, PRKCE, PRKCG, PRKCI, PRKCQ, PRKCZ, PRKD1, PRKD3, PRKG2, PRKY,
PSKH1, PSKH2, PTK2B, PTK6, PTPN5, RBBP4, RET, RIOK3, RND2, RPS6KA1, RPS6KA2, RPS6KA3, RPS6KA4, RPS6KA6, RPS6KB1, RPS6KL1, RUNX1T1, SBK2, SCYL1, SCYL3, SGK2, SIK1, SPEG, SPTAN1, SQSTM1,
SRC, SRPK2, STK11, STK24, STK25, STK3, STK32A, STK32C, STK35, STK4, STK40, STKLD1, TAOK1, TAOK2, TCEA2, TNK2, TNNI3K, TRIB1, TRIB3, TRIO, TSSK1B, TSSK2, TSSK3, TTBK1, ULK2,
USH1G, WNK2, YWHAB, YWHAE, YWHAQ, YWHAZ
